# positive regulation of DNA-binding transcription factor activity (GO:0051091)

Organism: Danio rerio
Source: FishEnrichr library GO Biological Process GeneRIF Predicted zscore
Set type: genes predicted for the term from their co-expression with genes already linked to it

Genes (81):
abcc6a ackr3b ajuba akt2 alcamb amotl2a aplnra arf1 bmp3 cad cdh2 cdon cemip2 cers2b col18a1a col9a1b crabp2a cyp26a1 cyp2aa9 dld dlx3b dusp6 dvl2 efnb2b egf
entpd5a ephb4a ephb4b fbl fbn3 fermt2 fgf3 fgfr1a foxc1a frem1b fzd7a gli2a gli2b gpc4 greb1 hes1 hey1 hmcn2 hoxb1a id1 igf2bp1 ihhb inppl1a irx7 klf6a
krt8 lama1 lamb1a net1 nog1 pard6gb plod1a prdm5 prpf8 ptgs2a rasl11b ror2 ryk sae1 sec31a serpinh1b shhb smarca4a smo snai1a sox9a sparc sulf1 tbxta tcf7l1a
trpv4 vangl2 vclb wls wnt5b ybx1
